Gene class: Heart muscle - Cardiomyocytes (cell type enriched in tissue)
Species: Homo sapiens
Database: Human Protein Atlas

Genes (1341):
AAMDC, ABCB4, ABCC8, ABCD2, ABHD1, ABHD10, ABHD11, ABHD14A, ABLIM1, ABRA, ACAA1, ACAA2, ACACB, ACAD10, ACAD8, ACAD9, ACADM, ACADS, ACADSB, ACADVL, ACAT1, ACO2, ACOT1, ACOT11, ACOT13,
ACOT2, ACOX2, ACP6, ACSL6, ACSS1, ACTA1, ACTC1, ACTN2, ACYP2, ADAM11, ADAM23, ADCK1, ADCY5, ADCY6, ADHFE1, ADI1, ADORA1, ADPRHL1, ADRA1A, ADRB1, ADSS1, AFG1L, AFG3L2, AGBL4, AGL,
AIFM1, AIG1, AK1, AK4, AKAP1, AKAP3, ALAS1, ALDH1L1, ALDH2, ALDH4A1, ALDH5A1, ALDH6A1, ALDH7A1, ALDOA, ALDOC, ALKBH7, ALPK2, ALPK3, AMT, ANAPC11, ANAPC15, ANAPC16, ANK1, ANK2, ANKRD2,
ANKRD63, ANKRD9, ANO5, APOBEC2, APOO, AQP4, AQP7, ARGFX, ARMH3, ART1, ART3, ART5, AS3MT, ASAH1, ASB10, ASB11, ASB12, ASB14, ASB15, ASB16, ASB18, ASB2, ASB4, ASB5, ASB8,
ASIC3, ASIP, ATCAY, ATP1A2, ATP1A3, ATP2A2, ATP5F1A, ATP5F1B, ATP5F1C, ATP5F1D, ATP5F1E, ATP5IF1, ATP5MC1, ATP5MC2, ATP5MC3, ATP5ME, ATP5MF, ATP5MG, ATP5MJ, ATP5MK, ATP5PB, ATP5PD, ATP5PF, ATP5PO, ATP6V0E2,
ATP6V1D, ATPAF1, ATPAF2, AUH, AURKAIP1, B3GALNT1, B3GALT2, B3GLCT, B4GAT1, BCAT2, BCKDHA, BCKDHB, BCKDK, BCL11A, BCO2, BDH1, BEX3, BLM, BMP7, BOLA3, BSG, BZW2, C10orf67, C10orf71, C11orf21,
C11orf71, C14orf180, C15orf61, C19orf47, C1orf226, C1orf53, C22orf39, C3orf18, C5orf46, C5orf63, C6, C6orf132, C6orf136, CA14, CACNA2D3, CACNB2, CADPS, CAMK2A, CAMK2B, CAND2, CAP2, CAPN9, CAPS2, CARNS1, CASKIN1,
CASQ1, CASQ2, CAV3, CAVIN4, CCDC106, CCDC141, CCDC197, CCDC28B, CCDC51, CCDC54, CCDC93, CCDC9B, CCND2, CCSER1, CCT6B, CD36, CDCA7L, CDH2, CDH22, CDIN1, CDIP1, CDK18, CDNF, CEP85, CFAP46,
CFAP58, CFAP61, CFAP68, CFAP77, CHADL, CHCHD10, CHCHD3, CHCHD7, CHGB, CHRM2, CHST9, CIMAP3, CIPC, CIROZ, CISD1, CISD3, CITED4, CKB, CKM, CKMT2, CLCN4, CLCNKB, CLGN, CLIC5, CLIC6,
CLTRN, CLUH, CLYBL, CMBL, CMC1, CMC4, CMYA5, CNNM4, COL21A1, COL4A6, COL7A1, COPS5, COPS9, COQ10A, COQ2, COQ3, COQ5, COQ6, COQ7, COQ8A, COQ9, CORIN, CORO6, COX10, COX14,
COX17, COX18, COX20, COX4I1, COX5A, COX5B, COX6A2, COX6B1, COX6C, COX7A1, COX7A2, COX7B, COX7C, COX8A, COX8C, COXFA4, CPN2, CPNE4, CPT1B, CPT2, CPTP, CPVL, CRADD, CRAT, CREB3L1,
CRIP2, CRIP3, CRLS1, CRPPA, CRY2, CRYM, CS, CSDC2, CSRP3, CTF1, CTNNA3, CTNNBIP1, CTXND1, CUEDC2, CXorf58, CXXC4, CYC1, CYCS, CYP2J2, CYP46A1, DAND5, DAPK2, DBI, DCAF6, DCUN1D2,
DCXR, DDO, DDT, DECR1, DEMA1, DES, DGCR6, DGKG, DGLUCY, DHRS11, DHRS4, DHTKD1, DIPK1C, DIRAS1, DLAT, DLD, DLST, DMAC1, DMAC2, DMTN, DNAH3, DNAI7, DNAJA3, DNAJC19, DNAJC28,
DNAJC30, DNAJC4, DNAJC5G, DNASE1L1, DNPH1, DOK7, DPF3, DPY19L2, DPYSL4, DRC4, DSC1, DSP, DTWD2, DUSP13B, DUSP26, DUSP28, DYNC1I1, DYNLL2, DYRK1B, ECH1, ECHDC2, ECHS1, ECI1, ECI2, ECSIT,
EDARADD, EEF1A2, EFHC2, EGF, EHF, EHHADH, EIF1B, EIF2B3, EIF3K, ENAM, ENDOG, ENO3, EPB41L4B, EPHA7, EPHX2, EPM2A, EPN3, EPS8L3, ERBB4, ERICH5, ERVMER34-1, ESRRA, ESRRB, ESRRG, ETFA,
ETFB, ETFDH, ETFRF1, ETNPPL, EXOG, EXTL1, EYA1, FABP3, FABP6, FAHD2A, FAHD2B, FAM131C, FAM151A, FAM162A, FAM221B, FAM227B, FAM229B, FAM237A, FAM47E, FAM50B, FAM53B, FAM78A, FAM81A, FARS2, FASTKD1,
FBN2, FBXL22, FBXO32, FBXO40, FDX1, FEM1A, FER1L6, FGF11, FGF12, FGGY, FH, FHIT, FHL2, FHOD3, FILIP1, FIS1, FITM1, FITM2, FKBP3, FMC1, FN3K, FNDC5, FOXRED1, FRMD3, FRMD5,
FRMPD1, FRMPD4, FRRS1L, FSD2, FTCDNL1, FUNDC1, FXN, FXYD1, FYB2, FYCO1, GABRB1, GAL3ST3, GALNT16, GALNT17, GALT, GAMT, GAPDH, GARIN5A, GARNL3, GAS2, GATA4, GATA6, GATB, GCAT, GCDH,
GCNT2, GCSH, GDAP1L1, GDPGP1, GFM2, GHITM, GJA1, GLDN, GLP1R, GLRX5, GMNC, GMPR, GNG7, GON7, GOT1, GOT2, GPAT3, GPD1, GPD1L, GPI, GPNMB, GPR17, GPR22, GPR61, GPR62,
GPSM1, GPT, GPT2, GREB1, GRHPR, GRIN2A, GRIP2, GRK1, GRM1, GRM8, GSDMC, GSTK1, GSTM3, GSTM4, GSTZ1, GTF3C6, GTPBP8, GUCA1C, GYS1, H1-2, H2AC15, H2AC25, H2AC8, H2BC21, H2BC5,
H3C6, HACD1, HACL2, HADH, HADHB, HAGH, HAGHL, HAND1, HAND2, HAX1, HCN2, HCN4, HDAC11, HDHD5, HECW2, HEXIM2, HEY2, HFM1, HHATL, HIBADH, HIGD2A, HINT2, HIPK4, HJV, HLF,
HMGCL, HMGN3, HOGA1, HOMER1, HOMER2, HOOK2, HPCAL4, HPN, HPR, HRC, HSD17B8, HSDL2, HSF1, HSPB3, HSPB6, HSPB7, HYAL1, IDH2, IDH3B, IDH3G, IFTAP, IGSF5, IGSF9B, IL11RA, IL1RAPL1,
IMMT, INPP5J, INSYN1, IP6K3, IPO13, IRF6, IRX4, ISCU, ISOC1, ITGB1BP2, ITPKA, IVD, JAKMIP3, JPH2, JUP, KANK1, KBTBD12, KBTBD13, KCNAB2, KCNH2, KCNIP2, KCNJ11, KCNJ2, KCNJ4, KCNN2,
KCNQ1, KCNT1, KGD4, KIAA0319L, KIF1C, KLC4, KLHDC3, KLHDC9, KLHL24, KLHL30, KLHL31, KLHL32, KLHL34, KLHL38, KLHL7, KRABD2, KY, LACTB2, LAMTOR5, LAPTM4B, LARP4B, LARS2, LDAF1, LDB3, LDHB,
LDHD, LGALS3BP, LIAS, LIMS2, LIN7B, LIN9, LINGO4, LIPE, LIPT2, LMAN1L, LMO1, LMO7, LMOD2, LMOD3, LONRF2, LPAR3, LPAR5, LRMDA, LRRC10, LRRC14B, LRRC2, LRRC20, LRRC39, LRRC43, LRRC49,
LRRC53, LRSAM1, LSAMP, LSMEM2, LYNX1, LYPLAL1, LYRM7, LYRM9, MACROD1, MAEL, MAIP1, MAOB, MAP1LC3A, MAP7D1, MAPDA, MAPKAPK3, MAPRE3, MAPT, MARCHF11, MASP1, MB, MCCC1, MCCC2, MCMDC2, MCRIP2,
MDH1, MDH1B, MDH2, ME2, ME3, MECR, MED9, MEI4, MESP1, MFN2, MGAT4C, MGST2, MGST3, MIB2, MICOS10, MICOS13, MIEF2, MIGA2, MIMS1, MIPEP, MISFA, MLF1, MLIP, MLPH, MLYCD,
MMACHC, MMP15, MOAP1, MOCS2, MOG, MOGAT1, MPC1, MPC2, MPI, MPL, MPND, MPP2, MPP3, MRM3, MRO, MROH7, MROH8, MRPL1, MRPL10, MRPL12, MRPL15, MRPL16, MRPL2, MRPL21, MRPL33,
MRPL34, MRPL35, MRPL38, MRPL39, MRPL40, MRPL41, MRPL44, MRPL46, MRPL57, MRPL58, MRPS11, MRPS15, MRPS18B, MRPS2, MRPS23, MRPS24, MRPS25, MRPS27, MRPS28, MRPS30, MRPS33, MRPS7, MRPS9, MRS2, MSRB2,
MT1HL1, MT3, MTERF2, MTFR1L, MTIF3, MTLN, MTRES1, MTTP, MTUS2, MTX2, MUC22, MYADML2, MYBPC1, MYBPC3, MYH14, MYH7, MYH7B, MYL12A, MYL2, MYL3, MYL4, MYL6B, MYL7, MYL9, MYLK3,
MYO18A, MYO18B, MYOM1, MYOM2, MYOM3, MYOZ2, MYOZ3, MYZAP, MZT2A, MZT2B, NAA38, NAA40, NALCN, NALF2, NAXE, NCBP2AS2, NDRG2, NDRG4, NDUFA1, NDUFA10, NDUFA11, NDUFA12, NDUFA13, NDUFA2, NDUFA3,
NDUFA5, NDUFA6, NDUFA7, NDUFA8, NDUFA9, NDUFAB1, NDUFAF1, NDUFAF3, NDUFAF5, NDUFAF6, NDUFAF8, NDUFB1, NDUFB10, NDUFB11, NDUFB2, NDUFB3, NDUFB4, NDUFB5, NDUFB6, NDUFB7, NDUFB8, NDUFB9, NDUFC1, NDUFS1, NDUFS2,
NDUFS3, NDUFS4, NDUFS5, NDUFS6, NDUFS7, NDUFS8, NDUFV1, NDUFV2, NDUFV3, NEBL, NECAB3, NEK10, NFE2L1, NFS1, NFU1, NHLRC2, NINL, NIPSNAP2, NIPSNAP3B, NKX2-5, NLRX1, NME5, NMNAT1, NMNAT3, NMRK2,
NNT, NOL3, NOS1AP, NOTUM, NPM2, NPTXR, NR0B2, NR1I2, NR1I3, NRAP, NRTN, NSG1, NT5C1A, NT5M, NTMT2, NUBPL, NUDT13, NUDT16L1, NUDT6, NUDT7, NUDT8, OBSCN, OBSL1, OGDH, OGDHL,
OMA1, OPA3, OPLAH, OPN4, OSBP2, OSGEPL1, OXA1L, OXCT1, OXSM, PACRG, PACSIN1, PACSIN3, PAIP2B, PAK6, PANK1, PAQR9, PARM1, PARVB, PATJ, PCARE, PCBD1, PCBD2, PCCA, PCCB, PCDH7,
PCDHGC4, PCDHGC5, PCP2, PCP4, PCYT2, PDE1C, PDE4DIP, PDE7A, PDHA1, PDHB, PDHX, PDK2, PDP1, PDZD2, PDZRN3, PEBP1, PEBP4, PERM1, PET100, PEX7, PFKFB2, PFKM, PGAP2, PGBD5, PGP,
PHACTR1, PHACTR3, PHKA1, PHKA2, PHKG1, PHPT1, PHYH, PIGZ, PIK3R1, PIP5K1B, PKD1L2, PKDREJ, PKIA, PKIG, PKP2, PLA2G4C, PLA2G4F, PLAAT1, PLAG1, PLCD3, PLCL2, PLD6, PLEKHH1, PLGRKT, PLIN4,
PLIN5, PLN, PLPP7, PM20D1, PMF1, PMPCA, PMVK, PNCK, PNKD, PNMA3, PNMA6A, PNMT, PNPLA2, PNPLA4, POLB, POLDIP2, POLR2I, POLR2L, POPDC2, POPDC3, POTEG, PPA2, PPARGC1A, PPARGC1B, PPFIA4,
PPIF, PPM1J, PPM1K, PPP1R12B, PPP1R13B, PPP1R13L, PPP1R14C, PPP1R16A, PPP1R1A, PPP1R1C, PPP1R3A, PPP1R3B, PPP1R3G, PPP1R9A, PPP2R2C, PPP2R3A, PPP2R3B, PRADC1, PRDM16, PRDX2, PRDX3, PRDX5, PRKAA2, PRKACA, PRKAG1,
PRKAR1A, PRKAR1B, PRKN, PROB1, PRODH, PROKR2, PROX1, PSD3, PTCD3, PTDSS1, PTGDS, PTGES2, PTGES3L, PTGR2, PTP4A3, PTPN20, PTPN3, PTRHD1, PWWP3B, PXDNL, PXMP2, PYGB, PYGM, QARS1, QDPR,
QPRT, QRSL1, RAB11FIP4, RAB12, RAB3A, RAB40B, RAB6B, RAB9B, RABGAP1L, RALGPS1, RALYL, RAP1GAP2, RAPSN, RASGRP3, RASSF4, RBFOX1, RBM20, RBM24, RCOR2, RCSD1, RD3L, RDH13, REPIN1, RETREG1, RGN,
RGS6, RGS9BP, RIDA, RIIAD1, RILP, RIMKLA, RMDN1, RNF207, RNF208, RNF228, RNF43, RNF5, RNLS, ROGDI, ROPN1B, RORB, RORC, RPL3L, RPP14, RPP25L, RPS6KL1, RRAGD, RTL8C, RTN2, RTN4IP1,
RYR2, S100A1, S100A14, SACK1F, SAMM50, SARS2, SBK1, SBK2, SBK3, SCGB1D2, SCGB2B2, SCHIP1, SCN1A, SCN2B, SCN5A, SCTR, SDHA, SDHAF4, SDHB, SDHC, SDHD, SEC14L5, SELENBP1, SELENOW, SEMA6C,
SEPTIN5, SERP2, SERTM1, SETD9, SFRP1, SFXN4, SGCA, SGCD, SGCG, SGPP2, SGSM1, SH3KBP1, SH3RF2, SHISA4, SHISA8, SIAE, SIRT3, SIRT4, SIRT5, SLC12A7, SLC15A2, SLC16A7, SLC22A7, SLC25A10, SLC25A11,
SLC25A12, SLC25A20, SLC25A26, SLC25A3, SLC25A30, SLC25A36, SLC25A4, SLC25A42, SLC26A9, SLC27A1, SLC27A6, SLC28A1, SLC29A1, SLC29A2, SLC2A11, SLC2A12, SLC2A4, SLC30A2, SLC30A3, SLC33A2, SLC35F1, SLC36A2, SLC38A3, SLC38A7, SLC41A1,
SLC47A1, SLC4A3, SLC5A1, SLC67A1, SLC6A8, SLC8A1, SLIRP, SLX9, SMARCD3, SMCO1, SMDT1, SMIM1, SMIM10L2B, SMIM26, SMIM30, SMIM5, SMPX, SMYD1, SMYD2, SNAI3, SNAPC5, SNRNP25, SNRPC, SNRPN, SNTA1,
SNURF, SOD1, SORBS1, SORBS2, SPAG7, SPATA20, SPATA24, SPATC1, SPEG, SPG7, SPHKAP, SPMIP6, SPRYD4, SPSB4, SPTBN4, SPX, SRGAP3, SRL, SRPK3, SRRM4, SSTR5, ST8SIA2, ST8SIA5, STK33, STRADB,
STYXL2, SUCLA2, SUCLG1, SUCLG2, SUGCT, SUOX, SUSD4, SVIL, SVOP, SYN1, SYNDIG1, SYNGR1, SYNPO, SYNPO2L, SYPL2, SYT13, SYT2, SYT7, SYTL3, TACC2, TACO1, TANGO2, TARS2, TATDN3, TBC1D4,
TBC1D7, TBX5, TCAP, TCEA3, TCF24, TCP11L2, TDRD1, TECRL, TECTA, TENM2, TESC, THEM6, THNSL1, THSD4, TIGD3, TIMM17B, TIMM21, TIMM44, TIMM8B, TIMMDC1, TKTL1, TLE5, TLN2, TM7SF2, TMC6,
TMEM116, TMEM120A, TMEM121B, TMEM126A, TMEM129, TMEM134, TMEM141, TMEM143, TMEM14B, TMEM178B, TMEM182, TMEM223, TMEM272, TMEM38A, TMEM40, TMEM63C, TMEM65, TMEM67, TNFRSF13C, TNNC1, TNNI3, TNNI3K, TNNT2, TOM1L2, TOMM40L,
TOMM7, TP53INP2, TPCN1, TPM1, TPM2, TPPP, TPPP2, TPRN, TRAK1, TRDN, TRIM45, TRIM54, TRIM55, TRIM63, TRPT1, TRUB2, TSFM, TSLP, TSPAN12, TSPAN32, TSPAN9, TSPOAP1, TST, TTC1, TTC36,
TTC39A, TTN, TTYH2, TUB, TUBA8, TUBE1, TUFM, TWF2, TXLNB, TXN2, TXNRD2, TYRP1, UBAC1, UBE2D1, UBE2QL1, UBL5, UBR3, UNC45B, UQCC1, UQCC2, UQCC5, UQCR10, UQCR11, UQCRB, UQCRC1,
UQCRC2, UQCRFS1, UQCRH, UQCRHL, UQCRQ, UROS, USH2A, USP13, USP2, USP28, UTS2R, VDAC1, VDAC3, VEGFB, VIPR2, VN1R1, VSNL1, VTCN1, VWA7, VWA8, VWC2, WDR31, WDR62, WNK2, XIRP2,
XTBD1, YBX2, YIPF7, ZC2HC1C, ZC3H11B, ZCCHC17, ZMYND12, ZNF106, ZNF233, ZNF629, ZNF684, ZNF784, ZNF835, ZNF843, ZNF883, ZSCAN1
